# CSRNP1 (cysteine and serine rich nuclear protein 1)

Organism: Homo sapiens
Source: ChEA3 tissue library, liver
Content: genes co-expressed with the factor in samples of this tissue

Co-expressed genes (300):
GADD45B, ZFP36, PNRC1, KLF6, JUNB, NFIL3, JUND, IRF8, NR4A2, JUN, IER2, ERN1, ETS2, TRIB1, NFKBIZ, ID2, ATF3, ZC3H12A, SPRY2, NFKBIA, MCL1, SOCS3, FOSB, PPP1R15A, DUSP1,
TSC22D2, CEBPD, ADRB2, NR4A1, CXCL2, IRF1, MAFF, BTG2, DUSP10, RND1, IL18R1, PDE4B, MAP3K8, RHOB, TAMALIN, TAGAP, DUSP2, SOCS2, ARAP2, MIDEAS, TCIM, ACAP1, LINGO3, ZFP36L2, PXDC1,
IL1RN, PLK3, CCL3, ELL, TNFRSF1B, IL4R, PARVG, ARID5A, SDC4, PIK3R5, TNFAIP3, EGR1, GPR171, KLF10, FOS, KLF11, CCDC71L, DUSP6, CD83, AOAH, MT1JP, FGR, LCP2, ARHGAP9, BCL3,
IER5, TMC8, BHLHE40, PIK3CD, BTG1, RGS1, CCDC88B, CDC37L1, RP11-452K12.6, SOCS1, PPP1R15B, SERTAD1, PTGER4, RASAL3, GADD45G, FOXO1, RNF125, RALGDS, SLC4A10, PSTPIP1, CYTIP, ARHGAP45, TRBJ1-3, THEMIS2, RAB27A,
CCL4L2, NR4A3, CCR1, GPR15, TRBJ1-4, GZMK, CEBPB, FGD3, SLA, PER1, TOMM20P2, CXCR6, ALOX5AP, SPIDR, SRSF7, BTBD19, MYO1F, EOMES, SIPA1, CLEC2B, KLRB1, SIGLEC7, WEE1, ZBTB21, TRBJ1-1,
ZNF800, CARMIL2, EGR2, RASSF5, ETS1, TRGJP2, CCL3L3, CREM, RCBTB2, CD3E, CXCR4, C9orf72, IGFBP1, GFOD1, CRY1, RASA2, SH2D3C, FBXW4P1, PLEKHO2, CD160, RGS2, TRBJ1-6, LSP1, SASH3, SRSF5,
ARF6, ADGRE5, LPXN, VNN3P, KLRC1, GRK2, CD69, LAT2, RCAN1, TRBJ1-2, ICAM3, KLHL15, IRS2, LAX1, GFI1, NLRC3, HECA, PTPN22, NOCT, PPP1R16B, TRGV9, HES1, PCK1, HCLS1, GPR183,
FCMR, GIMAP6, RP11-1094M14.7, IL16, FTH1P22, DNAJB1, UBALD1, THBD, CTD-2320J21.1, PRKCH, IFNL1, PITPNC1, CCL4, MATK, RP4-738P11.4, TIGIT, ARHGAP30, IGHV1OR15-1, RP11-294C11.4, PTGDR, PTPRC, SYTL3, TRGJP1, IL2RB, CDK9,
PIM3, SLAMF6, CMC1, TRGV8, SLC15A4, KLRF1, PARP8, ALAS1, COLQ, KLRK1, CD300A, BET1P1, GZMOP, TRGC2, TRBJ1-5, TRBJ2-4, CYTH4, SMAP2, CYRIA, RP11-167N4.4, LY9, GIMAP1-GIMAP5, RP4-742C19.12, TNFSF8, NNMT,
IKZF3, FYN, PVRIG, TRAJ48, RHOH, MMP19, CLDND1, PYHIN1, KRT73, CTC-550B14.10, STAT4, AGTR1, LCK, PLPP3, BTBD6P1, CYLD, TRBC1, CD96, CARD17P, CORO7, TRBJ2-3, TMIGD2, KLRC3, SLC38A2, TRGV10,
WAS, RP11-23J18.1, IL10RA, TRGJ1, TRGJ2, LONRF3, DEF6, PLCB2, TRAJ44, ARL5B, TRGV7, YPEL2, XCL1, LRRC70, ZFAND5, DENND2D, TRBVA, STK10, TRDJ1, PELI1, TRDJ4, GCH1, RCSD1, SLC25A25, RNF122,
AKNA, ZC2HC1C, IL12RB2, DHODH, WBP1LP1, STK17A, H3-3B, PWWP2AP1, MYBL1, TNF, SUN2, CD244, RP11-277P12.6, RPL29P29, TENT5A, RBL2, TXK, TCIRG1, LDLR, CLNK, TOX, PHLDA1, SOCS6, BCORP1, PTPRE
